decreased mitotic recombination at centromere
Schizosaccharomyces pombe, PomBase single-locus phenotype annotations

A cellular process phenotype in which the occurrence of mitotic recombination is decreased in centromeric regions.

Identifier: FYPO:0006281
Parent terms: is a decreased mitotic recombination

Genes whose perturbation gives this phenotype (3):
- rad51 (RecA family recombinase RAD51): rad51delta (deletion, cell growth assay) PMID:28977643
- rad52 (DNA recombination mediator Rad52 (previously Rad22)): rad52delta (deletion, cell growth assay) PMID:28977643
- rad54 (DNA repair protein): rad54delta (deletion, cell growth assay) PMID:28977643
